Transcription factor: ZFP28 (ZFP28 zinc finger protein)
Species: Homo sapiens
Database: ChEA3 tissue library, osteoblast
Content: genes co-expressed with the factor in samples of this tissue

Co-expressed genes (300):
KIAA0232, RALGAPB, BMPR2, SEL1L, CTD-2623N2.3, SLC9A6, FBXL17, ZDHHC17, PTPN21, RNF19A, NAALADL2, ATRN, CCPG1, OR2C3, FKTN, ATP11B, RIMKLB, SGMS2, ZNF449, OGA, PREPL, ZNF10, CLCC1, FBN1, FAM13B,
ZFP3, ZNF287, SIPA1L1, LPGAT1, SPIN3, ITFG1, FAM8A1, ZNF441, SLC30A4, RP11-295P9.13, RNF103, LANCL1, MAP9, TMEM168, ZDHHC21, ATP6AP2, TMED10, HEATR5A, NAPEPLD, ZMAT3, SOS1, SERINC1, CMTM4, AHCYL2, PAFAH1B1,
NCKAP1, TMEM47, MMAA, SCAF11, RNF146, GS1-124K5.10, ANKRD6, PIGK, AKAP11, MDGA1, RAB3GAP1, VPS36, RNF170, VPS13A, CCDC39, MYO6, AGL, TMEM87A, WDR26, DPP8, NAP1L3, DPY19L4, SOS2, PCDHB13, PTPRM,
IFNAR1, RNF139, DNAJB14, ZNF615, MYSM1, PPM1A, USP25, IQSEC1, EIF4E3, LATS1, ARHGEF37, KIF3A, FAM20B, NEO1, PJA2, ODR4, ZNF12, GPR107, RP11-266K4.1, ZNF354C, PJVK, FSTL1, GRAMD2B, ZNF84, ZNF224,
TMEM50B, ARFIP1, TEAD1, MFAP5, CROT, ZKSCAN8, ZNF25, ABHD13, HIVEP1, TMX3, TRAPPC11, DOP1A, ZNF248, MAN1A2, ZNF582, ZNF577, PHKB, PCDHB14, PEAK1, TMEM267, UBE2FP3, BRD10, SAMD9L, CCNT2, RCOR3,
HYCC2, CTTNBP2NL, SLC35A1, TM9SF3, ZMYND11, ZNF418, HCFC2, TM9SF2, PIGZ, AFTPH, ZFP90, NEK7, GNAQ, DAAM1, TTC13, PGAP1, MARCHF6, PRKAR1A, CALHM5, BMI1, CAMSAP2, FPGT, ZNF655, ZNF404, ZNF135,
ANXA9, SMIM14, RP1-290F12.3, OCLM, PPIEL, SERPINI1, C6orf89, HGSNAT, TBCEL, INPP4A, EXOC6B, MYLK4, ZNF134, ADD3, TRPC1, METTL14, KIAA1671, SLC23A2, RP11-49C9.2, SGMS1, ZNF181, ZNF559, DSTNP1, LMBRD2, SH3YL1,
TRPA1, CEP290, FGF14, CCN2, LMBRD1, SLC38A2, GABPA, UBXN4, SPPL2A, GSK3B, CPNE3, RALGAPA1, AFAP1, ZFC3H1, PLEKHG4, ZBTB11, CMTR2, POLI, DMTF1, DTWD2, MAN2A1, FEM1B, FAM91A1, FBXO3, CLIP1,
CLCN3, SLC4A4, SLC25A36, RNPC3, ZNF662, LIMA1, GAB1, RNF11, RAB30, ZNF112, JAM3, SPOPL, ZNF846, SLC12A1, GPCPD1, TGFBR1, MON2, ZNF45, SLC35B3, HECTD2, PLXDC2, RAPH1, ERCC6, NAB1, ITGBL1,
DIXDC1, ANK2, EVI5, KLHL9, ZC3H12B, CD58, CCDC80, SLC30A1, CYP2E1, SLC66A3, FBXO11, FHIP2A, RABGEF1, ATF6, CTSO, SESN3, AF011889.5, SLC37A3, SERAC1, YTHDC2, MARCHF7, GOLGA6L5P, MAP4K5, PLEKHA1, NEK1,
PTAR1, SAXO4, GALNT1, ZMYM5, ZNF502, IL1RAP, AMACR, IDS, ZNF528, SESTD1, CYP2U1, GMCL1, EXD2, CCDC146, GLS, PARVA, SECISBP2L, POGLUT1, WDR11, ALDH1L2, ZNF189, NHLRC2, ZNF565, DCAF17, BCLAF3,
DDHD2, RP11-611L7.2, TBC1D3P5, PCDHGB1, GLT8D1, OVGP1, COPZ2, ARID4A, KIFAP3, ZMYM6, ZNF329, MEGF9, TARBP1, TMEM106B, CAPN7, MMGT1, NDFIP1, ARHGEF10, TIGD7, ELMOD2, NF1, VCAN, TRAM1, CASD1, KMT5B
